Organism: Sus scrofa
Source: Gene Ontology annotations
Aspect: biological process
Evidence codes: IEA electronic annotation

Genes annotated directly (1):
- TERT (telomerase reverse transcriptase): involved in, IEA

GO term: positive regulation of protein localization to nucleolus
Any process that activates or increases the frequency, rate or extent of protein localization to nucleolus.
Identifier: GO:1904751
Synonyms: positive regulation of protein localisation in nucleolus; positive regulation of protein localisation to nucleolus; positive regulation of protein localization in nucleolus; up regulation of protein localisation in nucleolus; up regulation of protein localisation to nucleolus; up regulation of protein localization in nucleolus
Parent terms: is a positive regulation of protein localization to nucleus; is a regulation of protein localization to nucleolus
Regulates: positively regulates protein localization to nucleolus
